# Lysine biosynthesis

Organism: Saccharomyces cerevisiae
Source: YeastEnrichr library KEGG 2019
Set type: genes taking part in a curated pathway

Genes (12):
ACO2, LYS1, HOM6, LYS9, LYS2, LYS20, HOM2, ARO8, LYS21, LYS12, LYS4, HOM3
